GO term: mitochondrial tRNA wobble uridine modification
Species: Bos taurus
Database: Gene Ontology annotations
Description: The process in which a uridine in position 34 of a mitochondrial tRNA is post-transcriptionally modified.
Identifier: GO:0070899
Parent terms: is a tRNA wobble uridine modification; is a mitochondrial tRNA modification
Child terms with annotated genes: mitochondrial tRNA wobble position uridine thiolation (1)
Aspect: biological process
Evidence codes: IEA electronic annotation

Genes annotated directly (2):
- GTPBP3 (GTP binding protein 3, mitochondrial): involved in, IEA
- MTO1 (mitochondrial tRNA translation optimization 1): involved in, IEA

Further genes annotated to more specific terms (1):
TRMU
